Organism: Mus musculus
Source: miEAA, GO Annotations indirect mature

microRNAs (39):
- mmu-miR-26a-5p
- mmu-miR-19b-3p
- mmu-miR-466p-3p
- mmu-miR-466a-3p
- mmu-miR-301b-3p
- mmu-miR-466b-3p
- mmu-miR-148b-3p
- mmu-miR-24-3p
- mmu-miR-1968-5p
- mmu-miR-466c-3p
- mmu-miR-743a-3p
- mmu-miR-5098
- mmu-miR-541-5p
- mmu-miR-30e-5p
- mmu-miR-1b-5p
- mmu-miR-466e-3p
- mmu-miR-466o-3p
- mmu-miR-721
- mmu-miR-467g
- mmu-miR-743b-3p
- mmu-miR-344e-3p
- mmu-miR-344d-3p
- mmu-miR-669f-3p
- mmu-miR-130a-3p
- mmu-miR-362-3p
- mmu-miR-410-3p
- mmu-miR-7b-5p
- mmu-miR-152-3p
- mmu-miR-148a-3p
- mmu-miR-297b-3p
- mmu-miR-130b-3p
- mmu-miR-149-5p
- mmu-miR-466d-3p
- mmu-miR-329-3p
- mmu-miR-301a-3p
- mmu-miR-590-3p
- mmu-miR-466m-3p
- mmu-miR-19a-3p
- mmu-miR-9-5p

microRNA set: endosome to plasma membrane protein transport (GO:0099638)
